Set: NMRK2
Species: Homo sapiens
Database: Harmonizome dataset Pathway Commons Protein-Protein Interactions
Description: nicotinamide riboside kinase 2.  (NCBI Entrez Gene Database, 27231)
Link: http://www.ncbi.nlm.nih.gov/gene/27231
Set type: interacting protein
Association: protein-protein associations from low-throughput or high-throughput protein-protein interaction data
Measurement: association by data aggregation

Genes (8):
- LRP12 (LDL receptor related protein 12)
- ITGB1 (integrin subunit beta 1)
- CDKN1A (cyclin dependent kinase inhibitor 1A)
- APP (amyloid beta precursor protein)
- IGF2 (insulin like growth factor 2)
- ST7 (suppression of tumorigenicity 7)
- SAT1 (spermidine/spermine N1-acetyltransferase 1)
- ITGA7 (integrin subunit alpha 7)
